Gene set: PMC8883952-proteomes-10-00007.nxml--Up In Controls
Species: Homo sapiens
Database: Enrichr library Rummagene signatures
Study: PMC8883952
Set type: gene sets mined from supplementary tables of open-access papers
Resource: https://rummagene.com/

Labelled up (29):
MTHFD1L ASNS GBP2 RPL37AP8 G3BP1 EIF2S2 RPS10 PYCR1 MCM5 GBP1 WARS1 G3BP2 PSAT1 TNFRSF4 HERC6 PPA1 RPL37A CACYBP ISG15 FDPS MCM4 MCM2 PABPC4 GBP3 DHX30
CBS MTHFD2 NUB1 UHRF1
